Organism: Homo sapiens
Source: Harmonizome dataset GO Molecular Function Annotations 2015
Set type: molecular function

Genes (13):
- CLDN16 (claudin 16)
- MAGT1 (magnesium transporter 1)
- MMGT1 (membrane magnesium transporter 1)
- MRS2 (magnesium transporter MRS2)
- NIPA1 (NIPA magnesium transporter 1)
- NIPA2 (NIPA magnesium transporter 2)
- NIPAL1 (NIPA like domain containing 1)
- NIPAL2 (NIPA like domain containing 2)
- NIPAL3 (NIPA like domain containing 3)
- NIPAL4 (NIPA like domain containing 4)
- TUSC3 (tumor suppressor candidate 3)
- ZDHHC13 (zDHHC palmitoyltransferase 13)
- ZDHHC17 (zDHHC palmitoyltransferase 17)

Gene list: magnesium ion transmembrane transporter activity
Catalysis of the transfer of magnesium (Mg) ions from one side of a membrane to the other. (Gene Ontology, GO_0015095)
Link: http://amigo.geneontology.org/amigo/term/GO:0015095
